# callus formation

Organism: Arabidopsis thaliana
Source: Gene Ontology annotations
Aspect: biological process
Evidence codes: IBA biological aspect of ancestor; IEP expression pattern; IGI genetic interaction; IMP mutant phenotype

The process by which a callus is formed at a wound site. A plant callus is a portion of plant tissue that consists of mass of undifferentiated plant cells. It consists primarily of parenchyma cells but possibly contains other cell types as the callus begins to differentiate.

Genes annotated directly (29):
- ALF4 (aberrant root formation protein): acts upstream of or within, IMP PMID:20230752
- AIL5 (AINTEGUMENTA-like 5): acts upstream of or within, IGI with AIL6, AIL5, AIL7 PMID:28904073 | involved in, IBA
- ATXR2 (histone-lysine N-methyltransferase ATXR2): acts upstream of or within, IMP PMID:29184030
- WRKY23 (WRKY DNA-binding protein 23): involved in, IEP PMID:37804093
- RR1 (response regulator 1): acts upstream of or within, IGI with RR10 PMID:28904073
- PIL1 (phytochrome interacting factor 3-like 1): acts upstream of or within, IMP PMID:29121271
- IGMT3 (O-methyltransferase family protein): acts upstream of or within, IMP PMID:29121271
- JMJD5 (2-oxoglutarate (2OG) and Fe(II)-dependent oxygenase superfamily protein): acts upstream of positive effect, IMP PMID:29923261
- AT5G56960 (basic helix-loop-helix (bHLH) DNA-binding family protein): involved in, IEP PMID:37804093
- IGMT2 (O-methyltransferase family protein): acts upstream of or within, IMP PMID:29121271
- PME2 (pectin methylesterase 2): acts upstream of or within, IMP PMID:29121271
- PAT1 (GRAS family transcription factor): acts upstream of or within, IGI with AT5G07310, PAT1 PMID:28904073
- ARF19 (auxin response factor 19): involved in, IMP PMID:29184030; IBA
- VND1 (vascular related NAC-domain protein 1): involved in, IEP PMID:17581762
- AIL6 (AINTEGUMENTA-like 6): acts upstream of or within, IGI with AIL6, AIL5, AIL7 PMID:28904073 | involved in, IBA
- NPH4 (Transcriptional factor B3 family protein / auxin-responsive factor AUX/IAA-like protein): involved in, IMP PMID:29184030; IBA
- LBD16 (lateral organ boundaries-domain 16): acts upstream of or within, IMP PMID:22508267
- CLF (SET domain-containing protein): acts upstream of or within, IGI with SWN PMID:22927830
- RR12 (response regulator 12): acts upstream of or within, IGI with RR1 PMID:28904073
- LBD18 (LOB domain-containing protein 18): acts upstream of or within, IMP PMID:22508267
- SWN (SET domain-containing protein): acts upstream of or within, IGI with CLF PMID:22927830
- RR10 (response regulator 10): acts upstream of or within, IGI with RR1 PMID:28904073
- AT3G54150 (S-adenosyl-L-methionine-dependent methyltransferases superfamily protein): acts upstream of or within, IMP PMID:29121271
- RID2 (S-adenosyl-L-methionine-dependent methyltransferases superfamily protein): involved in, IMP PMID:21401745
- AIL7 (AINTEGUMENTA-like 7): acts upstream of or within, IGI with AIL6, AIL5, AIL7 PMID:28904073 | involved in, IBA
- WOX13 (WUSCHEL related homeobox 13): involved in, IMP PMID:34730809
- AT5G07310 (Integrase-type DNA-binding superfamily protein): acts upstream of or within, IGI with AT5G07310, PAT1 PMID:28904073
- ASL15 (Lateral organ boundaries (LOB) domain family protein): acts upstream of or within, IMP PMID:22508267
- LBD29 (lateral organ boundaries-domain 29): acts upstream of or within, IMP PMID:22508267; IMP PMID:29121271

Identifier: GO:1990110
Parent terms: is a multicellular organismal process; part of wound healing
